# Calcium Ion Transmembrane Import Into Cytosol (GO:0097553)

Organism: Homo sapiens
Source: Enrichr library GO Biological Process 2026
Set type: genes annotated to a Gene Ontology biological process
Resource: http://www.geneontology.org/

Genes (38):
- CACNA1B (calcium voltage-gated channel subunit alpha1 B)
- CACNA1I (calcium voltage-gated channel subunit alpha1 I)
- JPH4 (junctophilin 4)
- TRPM2 (transient receptor potential cation channel subfamily M member 2)
- GRIN2A (glutamate ionotropic receptor NMDA type subunit 2A)
- TRPV4 (transient receptor potential cation channel subfamily V member 4)
- TRPV1 (transient receptor potential cation channel subfamily V member 1)
- CACNA1G (calcium voltage-gated channel subunit alpha1 G)
- CACNA1E (calcium voltage-gated channel subunit alpha1 E)
- SLC24A1 (solute carrier family 24 member 1)
- TRPV2 (transient receptor potential cation channel subfamily V member 2)
- RYR2 (ryanodine receptor 2)
- CACNA1C (calcium voltage-gated channel subunit alpha1 C)
- CACNA1D (calcium voltage-gated channel subunit alpha1 D)
- GRIN2B (glutamate ionotropic receptor NMDA type subunit 2B)
- GRIN1 (glutamate ionotropic receptor NMDA type subunit 1)
- TRPV3 (transient receptor potential cation channel subfamily V member 3)
- NALF1 (NALCN channel auxiliary factor 1)
- CACNA2D1 (calcium voltage-gated channel auxiliary subunit alpha2delta 1)
- GRIN2D (glutamate ionotropic receptor NMDA type subunit 2D)
- JPH3 (junctophilin 3)
- CACNB3 (calcium voltage-gated channel auxiliary subunit beta 3)
- TRPA1 (transient receptor potential cation channel subfamily A member 1)
- TRPM1 (transient receptor potential cation channel subfamily M member 1)
- CACNA1A (calcium voltage-gated channel subunit alpha1 A)
- NALF2 (NALCN channel auxiliary factor 2)
- TRPV5 (transient receptor potential cation channel subfamily V member 5)
- CACNA1F (calcium voltage-gated channel subunit alpha1 F)
- JPH1 (junctophilin 1)
- TRPV6 (transient receptor potential cation channel subfamily V member 6)
- CACNA1S (calcium voltage-gated channel subunit alpha1 S)
- CACNA1H (calcium voltage-gated channel subunit alpha1 H)
- SLC8A1 (solute carrier family 8 member A1)
- SLC24A4 (solute carrier family 24 member 4)
- GRIN2C (glutamate ionotropic receptor NMDA type subunit 2C)
- SLC24A2 (solute carrier family 24 member 2)
- ATP2B4 (ATPase plasma membrane Ca2+ transporting 4)
- JPH2 (junctophilin 2)
